Relations of Homo sapiens CA3 in MSigDB transcription factor motif sets, through Pathway Commons

CA3 has its expression controlled by CEBPA; DBP; FOXA1; REPIN1; SRF; STAT4; STAT6; ZIC2.